# ZNF280C (zinc finger protein 280C)

Organism: Homo sapiens
Source: ChEA3 tissue library, other lower GI
Content: genes co-expressed with the factor in samples of this tissue

Co-expressed genes (300):
TEX10, SPATA7, HSF2, RSF1, PPIL4, USP13, KRR1, RPGRIP1L, U2SURP, CFAP97, ZFP69B, FZD3, PURG, ZNF726, CNTLN, TLCD5, NAA15, SKA2, SLFN12, MAP9, ARL14EP, TRIM13, CENPK, CEP290, MICU3,
TUBGCP5, ZSCAN23, IFT81, ZNF260, BBX, SIKE1, KBTBD6, DCBLD2, DHX29, BEND6, RUNX1T1, POLE2, CEP83, FERRY3, RP11-382A20.3, USP46, PRTFDC1, PURA, CEP78, GLRB, SUV39H2, ARL13B, CYP27C1, SLC39A10, EXTL2,
RGR, RBMX, IKBIP, MTF2, HOMER1, ATRX, GPRASP3, FAM162B, ZDHHC15, SDAD1, ZNF836, ITGB3BP, PHF6, SLF1, C4orf46, GPR135, GCFC2, PARP11, GPR137C, AR, ICA1L, COQ2, ZNF93, BTF3L4, LRP12,
ZNF781, DTD2, TSNAX-DISC1, SASS6, TTC8, ZNF252P, CWC22, ATPSCKMT, ZNF573, C18orf54, ZNF239, CHN1, DUS4L, VWC2, NLGN1, NUDT6, RP11-210N13.1, ATG14, ZNF680, CENPQ, TAF9B, ATAD5, TMEM67, RIOK1, PRDM6,
MED1, SENP7, MED21, LRRC58, CDC37L1, TTLL5, RAB39B, TSEN15, GPALPP1, CNOT4, PPHLN1, GPATCH2, DBF4, QTMAN, ZC2HC1A, MMP16, VMA21, PHIP, CKAP2, ARL6IP6, KRABD4, THOC2, MPHOSPH9, CIP2A, IFT88,
UTP15, CDKL3, FRA10AC1, ANO4, ACTR8, IFNW1, ICE2, TMEM237, REST, ZNF709, PDS5B, PATE2, R3HDM1, NOC3L, BIVM, VRK1, KCNMB3, SMARCA1, RFC3, ZFYVE16, CCDC138, GMPS, PRPF40A, TUT4, CEP135,
PARPBP, RP11-673E1.3, SPDL1, SLC24A1, PABPC4L, TCEA1, ZNF660, WDR43, NDUFAF6, USP44, PCDHB14, POLR3F, SSR1, FKBP14, APLF, PCDHB12, ZNF682, ZNF195, ZNF730, ZMYM1, FAM120C, LRRC49, ZNF100, HACD4, HEMK2,
UBLCP1, RFTN2, RDX, CEP85L, RPAP3, CTDSPL2, TMEM218, ZNF568, ELOVL4, NAP1L1, IFT74, ZNF354A, DAAM1, ZFP37, RP11-255H23.2, DHX36, ST6GAL2, PIAS2, ZNF542P, HELLS, FBXO22, KIF18A, ATG12, SOHLH2, RAB6C,
RGS22, SYCP2L, AP000866.1, PHTF1, ATXN1, IMPG2, SMC6, DSTYK, WASF1, CORIN, ZNF641, ZNF501, SRP72, PDGFC, DTWD1, ZNF225, ZNF714, LPAR6, FBXO5, GULP1, NAA16, EIF4E, KIAA1586, ZNF569, NDC80,
WDHD1, TAF1B, RAD1, SENP1, MRPL42, MBLAC2, HYLS1, CDC27, RP1-290F12.3, COMMD2, SYCP2, RAD51B, BORA, FAM151B, PCNX4, FANCB, NUF2, MSL3, ZNF84, EPHA5, ZNF678, SLC9B2, CRYZP1, LZTFL1, CSTF3,
ASB4, EFCAB7, CRNKL1, CPAP, TMC1, SPATA6, GXYLT2, GYPE, MBIP, THNSL1, KAT6B, CENPL, ATG4C, KCNAB1, SOX5, TAS2R14, AL596220.1, CEP128, ZFP1, TRPS1, RO60, CCNE2, ARL6, ZNF510, MRPS10,
METTL8, PBK, SMAD5, ZNF214, ZBED8, PMS1, POGLUT1, SLC39A6, YIPF5, ANKRD42, ZNF426, MSANTD4, G2E3, STYX, TRIM5, LECT2, EDNRA, GOPC, ARID4B, MDH1B, MIS18BP1, MOSPD1, STK3, HMGB1, SEC61A2
